microRNA set: SLC26A3
Species: Homo sapiens
Database: miEAA, miRTarBase mature

microRNAs (3):
- hsa-miR-335-5p
- hsa-miR-494-3p
- hsa-miR-7-5p
